# Deficiency of vitamin D3

Organism: Homo sapiens
Source: DisGeNET, all sources
Class: Disease or Syndrome

Score below 0.1, mostly text-mined (11):
- IL7R (interleukin 7 receptor)
- MGAT1 (alpha-1,3-mannosyl-glycoprotein 2-beta-N-acetylglucosaminyltransferase)
- CTLA4 (cytotoxic T-lymphocyte associated protein 4)
- CYP27B1 (cytochrome P450 family 27 subfamily B member 1)
- IL2 (interleukin 2)
- IL2RA (interleukin 2 receptor subunit alpha)
- IL17A (interleukin 17A)
- MGAT5 (alpha-1,6-mannosylglycoprotein 6-beta-N-acetylglucosaminyltransferase)
- SLC1A1 (solute carrier family 1 member 1)
- SLC6A11 (solute carrier family 6 member 11)
- SLC6A13 (solute carrier family 6 member 13)

UMLS: C1272352
